Organism: Dictyostelium discoideum
Source: Gene Ontology annotations
Aspect: cellular component
Evidence codes: IBA biological aspect of ancestor; IEA electronic annotation; ISS sequence or structural similarity

Genes annotated directly (4):
- rpc3: part of, IEA; ISS; IBA
- rpc4: part of, IEA; ISS; IBA
- rpc34: part of, IEA; ISS; IBA
- rpc9: part of, IEA; ISS; IBA; ISS PMID:6468764

Genes annotated directly: part of, ISS; IBA (10):
rpc5, rpc1, rpa5, rpc25-2, rpb8, rpc25-1, rpc19, rpb10, rpb5, rpb12

Genes annotated directly: part of, IBA (4):
- rpb6
- rpc2
- rpc11
- DDB_G0288665 (hypothetical protein)

GO term: RNA polymerase III complex
RNA polymerase III, one of three nuclear DNA-directed RNA polymerases found in all eukaryotes, is a multisubunit complex; typically it produces 5S rRNA, tRNAs and some of the small nuclear RNAs. Two large subunits comprise the most conserved portion including the catalytic site and share similarity with other eukaryotic and bacterial multisubunit RNA polymerases. The remainder of the complex is composed of smaller subunits (generally ten or more), some of which are also found in RNA polymerase I and others of which are also found in RNA polymerases I and II. Although the core is competent to mediate ribonucleic acid synthesis, it requires additional factors to select the appropriate template.
Identifier: GO:0005666
Synonyms: DNA-directed RNA polymerase III complex
Parent terms: is a DNA-directed RNA polymerase complex; is a nuclear protein-containing complex
